hypogonadotropic hypogonadism 13 with or without anosmia
Mus musculus, Rat Genome Database disease ontology annotations

A hypogonadotropic hypogonadism that has material basis in homozygous mutation in the KISS1 gene on chromosome 1q32.

Identifier: DOID:0090073
Synonyms: HH13; KISS1-RELATED CONDITION
Parent terms: is a autosomal recessive disease; is a hypogonadotropic hypogonadism; is a Olfaction Disorders
Evidence codes: IAGP association of genotype and phenotype; ISO sequence orthology

Genes annotated directly (1):
- Kiss1 (KiSS-1 metastasis-suppressor): IAGP from MouseDO; ISO from OMIM; ISO from ClinVar PMID:24033266
